GO term: positive regulation of DNA-directed DNA polymerase activity
Species: Mus musculus
Database: Gene Ontology annotations
Description: Any process that activates or increases the frequency, rate or extent of DNA-directed DNA polymerase activity.
Identifier: GO:1900264
Synonyms: activation of deoxynucleoside-triphosphate:DNA deoxynucleotidyltransferase (DNA-directed) activity; activation of deoxyribonucleic acid duplicase activity; activation of deoxyribonucleic duplicase activity; activation of DNA duplicase activity; activation of DNA nucleotidyltransferase (DNA-directed) activity; activation of DNA replicase activity
Parent terms: is a positive regulation of catalytic activity; is a regulation of transferase activity; is a positive regulation of DNA biosynthetic process
Aspect: biological process
Evidence codes: ISO sequence orthology; ISS sequence or structural similarity

Genes annotated directly (3):
- Chtf8 (CTF8, chromosome transmission fidelity factor 8): involved in, ISS
- Npm1 (nucleophosmin 1): involved in, ISO
- Polg2 (polymerase (DNA directed), gamma 2, accessory subunit): involved in, ISO

Genes annotated directly: involved in, ISS; ISO (6):
Rfc4, Rfc3, Chtf18, Rfc2, Rfc5, Dscc1
